Organism: Mus musculus
Source: miEAA, GO Annotations indirect mature

microRNAs (28):
mmu-miR-1902, mmu-miR-466i-5p, mmu-miR-134-5p, mmu-miR-182-5p, mmu-miR-466d-3p, mmu-miR-363-5p, mmu-miR-466f-3p, mmu-miR-7a-5p, mmu-miR-297b-3p, mmu-miR-467g, mmu-miR-327, mmu-miR-466d-5p, mmu-miR-466l-5p, mmu-miR-466k, mmu-miR-466e-3p, mmu-miR-31-5p, mmu-miR-669m-3p, mmu-miR-129-5p, mmu-miR-467f, mmu-miR-669f-3p, mmu-miR-7b-5p, mmu-miR-466i-3p, mmu-miR-466a-3p, mmu-miR-329-3p, mmu-miR-466n-3p,
mmu-miR-1897-3p, mmu-miR-362-3p, mmu-miR-96-5p

microRNA set: positive regulation of neutrophil differentiation (GO:0045660)
